dATP catabolic process
Rattus norvegicus, Gene Ontology annotations

The chemical reactions and pathways resulting in the breakdown of dATP, deoxyadenosine triphosphate (2'-deoxyadenosine 5'-triphosphate).

Identifier: GO:0046061
Synonyms: dATP breakdown; dATP catabolism; dATP degradation
Parent terms: is a purine deoxyribonucleotide catabolic process; is a deoxyribonucleoside triphosphate catabolic process; is a purine deoxyribonucleoside triphosphate catabolic process; is a dATP metabolic process
Aspect: biological process
Evidence codes: IEA electronic annotation; ISO sequence orthology

Genes annotated directly (2):
- Ada (adenosine deaminase): acts upstream of or within, ISO
- Samhd1 (SAM and HD domain containing deoxynucleoside triphosphate triphosphohydrolase 1): involved in, IEA; ISO
